Relations of Homo sapiens IFI27 in curated interaction databases, through Pathway Commons

IFI27 interacts with APOC2 (BioGRID) [PMID 32296183]; APOC4 (IntAct/BioGRID) [PMID 32296183]; CCND1 (HPRD) [PMID 9837900]; CDK4 (HPRD) [PMID 9837900]; CTBP2 (BioGRID) [PMID 30585266]; IRF1 (IntAct) [PMID 22427340]; IRF3 (IntAct) [PMID 22427340]; IRF4 (IntAct) [PMID 22427340]; LMNA (IntAct) [PMID 22427340]; NR4A1 (IntAct) [PMID 22427340]; SKP2 (BioGRID) [PMID 27194766]; TFAP2A (IntAct) [PMID 24835590]; TFAP2C (IntAct) [PMID 24835590]; TRIM21 (BioGRID) [PMID 36426955]; TRIM27 (BioGRID) [PMID 33251042].